RISC complex
Candidozyma auris, Gene Ontology annotations

A ribonucleoprotein complex that contains members of the Argonaute family of proteins, small interfering RNAs (siRNAs) or microRNAs (miRNAs), and miRNA or siRNA-complementary mRNAs, in addition to a number of accessory factors. The RISC complex is involved in posttranscriptional repression of gene expression through downregulation of translation or induction of mRNA degradation.

Identifier: GO:0016442
Synonyms: RNA-induced silencing complex
Parent terms: is a RNAi effector complex
Aspect: cellular component
Evidence codes: IEA electronic annotation

Genes annotated directly (1):
- B9J08_004509: part of, IEA
